abnormal nasomaxillary suture morphology
Mus musculus, Mouse Genome Informatics, Mammalian Phenotype annotations of single-gene genotypes

any structural anomaly of the cranial suture found between the nasal bone and the frontal process of the maxilla

Identifier: MP:0030196
Synonyms: abnormal sutura nasomaxillaris morphology
Parent terms: is a abnormal facial suture morphology

Genes whose perturbation gives this phenotype (1):
- Fgfr2 (fibroblast growth factor receptor 2): Fgfr2<tm3.1Lni>/Fgfr2<tm3.1Lni> PMID:12135917
